Disease: acheiropody
Species: Xenopus tropicalis
Database: Alliance of Genome Resources disease annotations
Description: An osteochondrodysplasia characterized by a lack of formation of the distal extremities has material basis in mutation in the LMBR1 gene.
Identifier: DOID:0050603
Synonyms: acheiropodia; ACHP; Brazilian type acheiropody; Horn-Kolb syndrome
Parent terms: is a autosomal recessive disease; is a osteochondrodysplasia; is a Congenital Foot Deformities; is a Congenital Hand Deformities
Evidence codes: IEA electronic annotation

Associated genes (1):
- lmbr1 (limb development membrane protein 1): implicated via orthology, IEA based on LMBR1 (Hsa), Lmbr1 (Mmu)
